GO term: calcium:monoatomic cation antiporter activity
Species: Macaca mulatta
Database: Gene Ontology annotations
Description: Enables the transfer of a solute or solutes from one side of a membrane to the other according to the reaction: Ca2+(in) + cation(out) = Ca2+(out) + cation(in).
Identifier: GO:0015368
Parent terms: is a calcium ion transmembrane transporter activity; is a metal cation:monoatomic cation antiporter activity
Child terms with annotated genes: calcium:sodium antiporter activity (10); calcium:proton antiporter activity (2); calcium:manganese antiporter activity (1)
Aspect: molecular function
Evidence codes: IEA electronic annotation

Genes annotated directly (2):
- SLC30A1 (solute carrier family 30 member 1): enables, IEA
- SLC8A3 (solute carrier family 8 member A3): enables, IEA

Further genes annotated to more specific terms (12):
- GHITM (growth hormone inducible transmembrane protein)
- LETM1 (leucine zipper and EF-hand containing transmembrane protein 1)
- SLC24A1 (solute carrier family 24 member 1)
- SLC24A2 (solute carrier family 24 member 2)
- SLC24A3 (solute carrier family 24 member 3)
- SLC24A4 (solute carrier family 24 member 4)
- SLC24A5 (solute carrier family 24 member 5)
- SLC30A10 (solute carrier family 30 member 10)
- SLC8A1 (solute carrier family 8 member A1)
- SLC8A2 (solute carrier family 8 member A2)
- SLC8B1 (solute carrier family 8 member B1)
- TMEM65 (transmembrane protein 65)
